# Gfi1

Organism: Mus musculus
Source: miEAA, TransmiR Transcription factors precursor

microRNAs (320):
mmu-let-7f-2 mmu-let-7g mmu-let-7i mmu-mir-101c mmu-mir-103-2 mmu-mir-106b mmu-mir-107 mmu-mir-1190 mmu-mir-1192 mmu-mir-12180 mmu-mir-12186 mmu-mir-12187 mmu-mir-12191 mmu-mir-12197 mmu-mir-12198 mmu-mir-12201 mmu-mir-12205 mmu-mir-126a mmu-mir-1291 mmu-mir-1306 mmu-mir-132 mmu-mir-147 mmu-mir-148b mmu-mir-151 mmu-mir-153
mmu-mir-15a mmu-mir-15b mmu-mir-16-1 mmu-mir-16-2 mmu-mir-1839 mmu-mir-185 mmu-mir-186 mmu-mir-1892 mmu-mir-1893 mmu-mir-1894 mmu-mir-1896 mmu-mir-1902 mmu-mir-1904 mmu-mir-191 mmu-mir-1929 mmu-mir-1930 mmu-mir-1931 mmu-mir-1932 mmu-mir-1933 mmu-mir-1934 mmu-mir-1938 mmu-mir-1943 mmu-mir-1945 mmu-mir-1946b mmu-mir-1947
mmu-mir-1948 mmu-mir-1949 mmu-mir-1955 mmu-mir-1958 mmu-mir-1960 mmu-mir-1962 mmu-mir-1966 mmu-mir-1967 mmu-mir-196a-1 mmu-mir-196b mmu-mir-1970b mmu-mir-1970c mmu-mir-1981 mmu-mir-1b mmu-mir-207 mmu-mir-210 mmu-mir-212 mmu-mir-21a mmu-mir-22 mmu-mir-23b mmu-mir-24-1 mmu-mir-25 mmu-mir-27b mmu-mir-28a mmu-mir-3057
mmu-mir-3061 mmu-mir-3062 mmu-mir-3064 mmu-mir-3066 mmu-mir-3069 mmu-mir-3075 mmu-mir-3077 mmu-mir-3079 mmu-mir-3083b mmu-mir-3084-1 mmu-mir-3084-2 mmu-mir-3086 mmu-mir-3092 mmu-mir-3094 mmu-mir-3095 mmu-mir-3098 mmu-mir-30c-1 mmu-mir-30d mmu-mir-30e mmu-mir-3101 mmu-mir-3112 mmu-mir-3113 mmu-mir-32 mmu-mir-322 mmu-mir-326
mmu-mir-33 mmu-mir-330 mmu-mir-331 mmu-mir-338 mmu-mir-339 mmu-mir-340 mmu-mir-3473c mmu-mir-3473d mmu-mir-3473e mmu-mir-3473g mmu-mir-34b mmu-mir-34c mmu-mir-351 mmu-mir-3569 mmu-mir-3618 mmu-mir-423 mmu-mir-425 mmu-mir-491 mmu-mir-503 mmu-mir-504 mmu-mir-5046 mmu-mir-5098 mmu-mir-5100 mmu-mir-5101 mmu-mir-5104
mmu-mir-5104b mmu-mir-5107 mmu-mir-5122 mmu-mir-5123 mmu-mir-5125 mmu-mir-5126 mmu-mir-5129 mmu-mir-5130 mmu-mir-5131 mmu-mir-5133 mmu-mir-5136 mmu-mir-5616 mmu-mir-5617 mmu-mir-5618 mmu-mir-5619 mmu-mir-5620 mmu-mir-5624 mmu-mir-5627 mmu-mir-6236 mmu-mir-6345 mmu-mir-6353 mmu-mir-6371 mmu-mir-6376 mmu-mir-6391 mmu-mir-6400
mmu-mir-6402 mmu-mir-6403 mmu-mir-6407 mmu-mir-6418 mmu-mir-6516 mmu-mir-6538 mmu-mir-6546 mmu-mir-664 mmu-mir-688 mmu-mir-6897 mmu-mir-6898 mmu-mir-6899 mmu-mir-6900 mmu-mir-6901 mmu-mir-6902 mmu-mir-6905 mmu-mir-6907 mmu-mir-6908 mmu-mir-6912 mmu-mir-6914 mmu-mir-6915 mmu-mir-6918 mmu-mir-6920 mmu-mir-6921 mmu-mir-6922
mmu-mir-6925 mmu-mir-6928 mmu-mir-6929 mmu-mir-693 mmu-mir-6930 mmu-mir-6931 mmu-mir-6933 mmu-mir-6934 mmu-mir-6935 mmu-mir-6938 mmu-mir-6943 mmu-mir-6947 mmu-mir-6948 mmu-mir-695 mmu-mir-6951 mmu-mir-6952 mmu-mir-6953 mmu-mir-6955 mmu-mir-6958 mmu-mir-6959 mmu-mir-6961 mmu-mir-6962 mmu-mir-6964 mmu-mir-6965 mmu-mir-6966
mmu-mir-6967-1 mmu-mir-6967-2 mmu-mir-6968 mmu-mir-697 mmu-mir-6970 mmu-mir-6971 mmu-mir-6973a mmu-mir-6975 mmu-mir-6977 mmu-mir-6979 mmu-mir-6984 mmu-mir-6985 mmu-mir-6986 mmu-mir-6988 mmu-mir-6992 mmu-mir-6993 mmu-mir-6994 mmu-mir-6996 mmu-mir-6997 mmu-mir-6998 mmu-mir-6999 mmu-mir-700 mmu-mir-7000 mmu-mir-7001 mmu-mir-7003
mmu-mir-7006 mmu-mir-7008 mmu-mir-7009 mmu-mir-7012 mmu-mir-7015 mmu-mir-7019 mmu-mir-7021 mmu-mir-7023 mmu-mir-7024 mmu-mir-7026 mmu-mir-7029 mmu-mir-7030 mmu-mir-7031 mmu-mir-7034 mmu-mir-7035 mmu-mir-7036a mmu-mir-7036b mmu-mir-7037 mmu-mir-704 mmu-mir-7040 mmu-mir-7042 mmu-mir-7043 mmu-mir-7049 mmu-mir-7051 mmu-mir-7052
mmu-mir-7053 mmu-mir-7055 mmu-mir-7057 mmu-mir-7059 mmu-mir-7061 mmu-mir-7063 mmu-mir-7064 mmu-mir-7065 mmu-mir-7068 mmu-mir-7069 mmu-mir-707 mmu-mir-7071 mmu-mir-7077 mmu-mir-7078 mmu-mir-7081 mmu-mir-7082 mmu-mir-7085 mmu-mir-7086 mmu-mir-7088 mmu-mir-7090 mmu-mir-7092 mmu-mir-7115 mmu-mir-713 mmu-mir-719 mmu-mir-721
mmu-mir-7219 mmu-mir-7225 mmu-mir-7227 mmu-mir-7233 mmu-mir-7235 mmu-mir-7237 mmu-mir-744 mmu-mir-761 mmu-mir-762 mmu-mir-7647 mmu-mir-7648 mmu-mir-7650 mmu-mir-7652 mmu-mir-7654 mmu-mir-7655 mmu-mir-7658 mmu-mir-7662 mmu-mir-7663 mmu-mir-7665 mmu-mir-7667 mmu-mir-7670 mmu-mir-7671 mmu-mir-7674 mmu-mir-7675 mmu-mir-7676-2
mmu-mir-7677 mmu-mir-7a-1 mmu-mir-7b mmu-mir-8092 mmu-mir-8094 mmu-mir-8095 mmu-mir-8097 mmu-mir-8104 mmu-mir-8106 mmu-mir-8107 mmu-mir-8108 mmu-mir-8109 mmu-mir-8115 mmu-mir-8120 mmu-mir-872 mmu-mir-877 mmu-mir-9-3 mmu-mir-93 mmu-mir-9718 mmu-mir-98
